Set: BL2792 (TRIM24)
Species: Homo sapiens
Database: Harmonizome dataset NURSA Protein Complexes
Set type: protein complex
Association: protein-protein complex associations by identification of protein in complex recovered using IP-MS
Measurement: protein complex by immuno-precipitation followed by mass spectrometry

Genes (257):
MTA2, PCNX1, ADNP, DSP, RACGAP1, TNPO2, GTF3C5, HNRNPL, RFC2, RFC5, EEF1A2, NAT10, MATR3, KHDRBS1, CCT8, NUCLEOLIN, TRIM24, CBR1, PALS2, PCBP2, DNAH14, HSPA1B, ESRP2, PATL1, DEUP1,
MTA1, MKI67, CCT7, EXOSC9, PBRM1, SMC3, CBX8, TCOF1, ORC3, HNRNPK, TRIM33, MSH6, CDYL, TOP2B, MOB1A, POLR1B, DDX17, SYDE1, ELOA, CCAR2, PDHX, CCT6A, ATG3, CNOT1, RUVBL2,
ATXN10, TUBB7P, NCAPD3, PRPF40A, SNRNP200, MLH1, TOP1, DES, UBE2S, CTNND1, KIF14, UBQLN1, POLR1A, C4B, WRNIP1, RBM39, COIL, MAD1L1, MSH2, NOP56, FLYWCH2, DCD, SHMT1, DDX3Y, TUBB2A,
DLAT, EPRS1, NONO, SPACA7, FEN1, CHAMP1, SAMHD1, HNRNPM, NCOA7, ACTG1, BTBD10, LAS1L, HSPA1L, HSD17B4, TRIM39, TUBAL3, VIM, LDLRAP1, PSMD14, ANLN, EIF4A3, HDAC1, EHD4, EEF1A1, EIF2S3,
SMARCE1, HSPA6, DDX46, GRB10, UBXN1, HDLBP, TONSL, TUBB4B, BLM, SF3A1, RPL7, PLEKHG4B, TRAF2, PHF8, SMARCC2, LMNA, MOV10L1, TTC39C, SMC1A, PDCD10, ACTL6A, TRIM25, ARID2, TGFBR1, HECTD3,
TRIP13, PCBP3, NCAPG, TOP1MT, EHMT2, EIF4G1, OCRL, HSP90AA1, NSUN2, TUBA3E, HELLS, MED30, RBBP7, BUB3, DHX15, MIS18BP1, PKN2, KHSRP, MIOS, SF3B1, U2AF1, SYMPK, MRPL2, UGGT2, RPRD2,
RFC4, SEPTIN9, TANK, NMNAT1, EFCAB8, FBXO40, DDX5, HIP1R, DMAP1, GATAD2B, STK25, NACC1, RPA2, COPG1, CCT4, RIF1, STIP1, B3GLCT, RBM25, POLDIP3, BAZ1A, GTF3C3, TUBB, BRMS1, POLR2E,
POLR1E, HSPA2, PTBP1, EHMT1, RPL13, SMARCA4, DIDO1, IPO5, FASN, WIZ, DNM2, SYNE1, KPNA1, NOLC1, EIF4A1, RFC1, CCAR1, PPP1CB, MIER1, CHD4, LMNB2, CPLANE2, KIF23, GTF3C1, RPL18,
TBK1, TOP2A, FLNA, CHD5, TBL1XR1, TUBB6, NUP153, CCT2, DDX56, RAD50, RPS8, SHCBP1, KCNH5, TUBA1C, PHF10, EIF4A2, RUVBL1, PSMA5, NRDC, HLTF, KCTD20, RAVER1, ANKRD50, DDX39A, PRPF19,
HNRNPU, LONP1, CUL2, POLR1C, HSPA8, SFPQ, DDX21, NUP155, GCN1, YWHAG, RPL14, MEF2D, PCBP1, MTREX, NUMA1, RPLP0, HNRNPF, RFC3, WTAP, AHSA1, HDAC2, CKAP5, SCARB2, AKAP8, GTF2I,
HSP90AB1, GTF3C2, PARP1, HSPA5, MYH9, SMARCA5, RANGAP1
